GO term: collagen type IV trimer
Species: Drosophila melanogaster
Database: Gene Ontology annotations
Description: A collagen heterotrimer containing type IV alpha chains; [alpha1(IV)]2alpha2(IV) trimers are commonly observed, although more type IV alpha chains exist and may be present in type IV trimers; type IV collagen triple helices associate to form 3 dimensional nets within basement membranes.
Identifier: GO:0005587
Parent terms: is a network-forming collagen trimer; part of chicken-wire-like collagen network
Aspect: cellular component
Evidence codes: IDA direct assay; NAS non-traceable author statement; TAS traceable author statement

Genes annotated directly (3):
- Col4a1 (Collagen type IV alpha 1): part of, TAS PMID:7760738
- prc (pericardin): part of, IDA PMID:29685999
- vkg (viking): part of, NAS PMID:10908592
